Organism: Homo sapiens
Source: Enrichr library Rummagene kinases
Set type: gene sets mined from supplementary tables of open-access papers
Resource: https://rummagene.com/

Genes (99):
- NUCLEOLIN (nucleolin multifunctional protein)
- STK25 (serine/threonine kinase 25)
- NEU2 (neuraminidase 2)
- UGT1A6 (UDP glucuronosyltransferase family 1 member A6)
- RAB17 (RAB17, member RAS oncogene family)
- ILKAP (ILK associated serine/threonine phosphatase)
- PDE6D (phosphodiesterase 6D)
- SH3BP4 (SH3 domain binding protein 4)
- NGEF (neuronal guanine nucleotide exchange factor)
- DGKD (diacylglycerol kinase delta)
- TWIST2 (twist family bHLH transcription factor 2)
- INPP5D (inositol polyphosphate-5-phosphatase D)
- ALPI (alkaline phosphatase, intestinal)
- PER2 (period circadian regulator 2)
- UGT1A5 (UDP glucuronosyltransferase family 1 member A5)
- EFHD1 (EF-hand domain family member D1)
- ING5 (inhibitor of growth family member 5)
- ACKR3 (atypical chemokine receptor 3)
- ASB18 (ankyrin repeat and SOCS box containing 18)
- KIF1A (kinesin family member 1A)
- HDAC4 (histone deacetylase 4)
- RBM44 (RNA binding motif protein 44)
- HJURP (Holliday junction recognition protein)
- COPS7B (COP9 signalosome subunit 7B)
- COL6A3 (collagen type VI alpha 3 chain)
- UGT1A9 (UDP glucuronosyltransferase family 1 member A9)
- EIF4E2 (eukaryotic translation initiation factor 4E family member 2)
- UGT1A1 (UDP glucuronosyltransferase family 1 member A1)
- IFT54 (intraflagellar transport 54)
- PASK (PAS domain containing serine/threonine kinase)
- SNED1 (sushi, nidogen and EGF like domains 1)
- LRRFIP1 (LRR binding FLII interacting protein 1)
- USP40 (ubiquitin specific peptidase 40)
- CHRNG (cholinergic receptor nicotinic gamma subunit)
- MAB21L4 (mab-21 like 4)
- DTYMK (deoxythymidylate kinase)
- AGAP1 (ArfGAP with GTPase domain, ankyrin repeat and PH domain 1)
- GPC1 (glypican 1)
- NEU4 (neuraminidase 4)
- D2HGDH (D-2-hydroxyglutarate dehydrogenase)
- NDUFA10 (NADH:ubiquinone oxidoreductase subunit A10)
- UGT1A7 (UDP glucuronosyltransferase family 1 member A7)
- TRPM8 (transient receptor potential cation channel subfamily M member 8)
- AGXT (alanine--glyoxylate aminotransferase)
- COPS8 (COP9 signalosome subunit 8)
- NPPC (natriuretic peptide C)
- MTERF4 (mitochondrial transcription termination factor 4)
- THAP4 (THAP domain containing 4)
- ESPNL (espin like)
- B3GNT7 (UDP-GlcNAc:betaGal beta-1,3-N-acetylglucosaminyltransferase 7)
- UBE2F (ubiquitin conjugating enzyme E2 F (putative))
- GPR35 (G protein-coupled receptor 35)
- OR6B3 (olfactory receptor family 6 subfamily B member 3)
- ANKMY1 (ankyrin repeat and MYND domain containing 1)
- KCNJ13 (potassium inwardly rectifying channel subfamily J member 13)
- ALPG (alkaline phosphatase, germ cell)
- UGT1A3 (UDP glucuronosyltransferase family 1 member A3)
- NMUR1 (neuromedin U receptor 1)
- RNPEPL1 (arginyl aminopeptidase like 1)
- KLHL30 (kelch like family member 30)
- UGT1A8 (UDP glucuronosyltransferase family 1 member A8)
- OTOS (otospiralin)
- AQP12B (aquaporin 12B)
- ATG16L1 (autophagy related 16 like 1)
- DIS3L2 (DIS3 like 3'-5' exoribonuclease 2)
- ALPP (alkaline phosphatase, placental)
- PPP1R7 (protein phosphatase 1 regulatory subunit 7)
- SAG (S-antigen visual arrestin)
- PRSS56 (serine protease 56)
- SPP2 (secreted phosphoprotein 2)
- ASB1 (ankyrin repeat and SOCS box containing 1)
- ARL4C (ARF like GTPase 4C)
- ECEL1 (endothelin converting enzyme like 1)
- MLPH (melanophilin)
- COPS9 (COP9 signalosome subunit 9)
- UGT1A4 (UDP glucuronosyltransferase family 1 member A4)
- GIGYF2 (GRB10 interacting GYF protein 2)
- OR6B2 (olfactory receptor family 6 subfamily B member 2)
- DRC11 (dynein regulatory complex subunit 11)
- ATG4B (autophagy related 4B cysteine peptidase)
- PTMA (prothymosin alpha)
- CAPN10 (calpain 10)
- UGT1A10 (UDP glucuronosyltransferase family 1 member A10)
- ANO7 (anoctamin 7)
- SCLY (selenocysteine lyase)
- GAL3ST2 (galactose-3-O-sulfotransferase 2)
- HDLBP (high density lipoprotein binding protein)
- BOK (BCL2 family apoptosis regulator BOK)
- PDCD1 (programmed cell death 1)
- FARP2 (FERM, ARH/RhoGEF and pleckstrin domain protein 2)
- RAMP1 (receptor activity modifying protein 1)
- SNORC (secondary ossification center associated regulator of chondrocyte maturation)
- CHRND (cholinergic receptor nicotinic delta subunit)
- TEX44 (testis expressed 44)
- AQP12A (aquaporin 12A)
- DUSP28 (dual specificity phosphatase 28)
- PRLH (prolactin releasing hormone)
- GBX2 (gastrulation brain homeobox 2)
- HES6 (hes family bHLH transcription factor 6)

Gene list: PMC5189935-pmed.1002201.s013.xlsx-HR-HER2- Deletion-2Q37 3 ERBB2
Study: PMC5189935
